# GAP43

Organism: Homo sapiens
Source: Harmonizome dataset Pathway Commons Protein-Protein Interactions
Set type: interacting protein
Association: protein-protein associations from low-throughput or high-throughput protein-protein interaction data
Measurement: association by data aggregation

growth associated protein 43. The protein encoded by this gene has been termed a 'growth' or 'plasticity' protein because it is expressed at high levels in neuronal growth cones during development and axonal regeneration. This protein is considered a crucial component of an effective regenerative response in the nervous system. Alternatively spliced transcript variants encoding distinct isoforms have been found for this gene. [provided by RefSeq, Jul 2008] (NCBI Entrez Gene Database, 2596)

Genes (9):
CALM1, PRKCD, CSNK2A1, PLCD1, RABEP1, SPTAN1, PRKCB, UBC, ELAVL4

Link: http://www.ncbi.nlm.nih.gov/gene/2596
